Organism: Drosophila melanogaster
Source: FlyEnrichr library GO Biological Process GeneRIF
Set type: genes linked to the term through PubMed papers that mention both

Genes (17):
yki, Dcr-1, tll, dap, erm, pins, hpo, Rx, ey, barc, Lkb1, ban, pros, Syp, Pfdn2, Imp, wts

Gene set: neuroblast proliferation (GO:0007405)
